# fibroblast growth factor receptor signaling pathway (GO:0008543)

Organism: Danio rerio
Source: FishEnrichr library GO Biological Process GeneRIF
Set type: genes linked to the term through PubMed papers that mention both

Genes (20):
sox9a leg1.2 fgf3 fgf8a fgfr3 fgf23 fgfr4 dld bptf cnot8 smad2 atoh1a aldh1a2 tfap2a foxc1a leg1.1 tgfb2 lamb1a dlc bmp7a
